Organism: Sus scrofa
Source: Gene Ontology annotations
Aspect: molecular function
Evidence codes: IBA biological aspect of ancestor; IEA electronic annotation

Genes annotated directly (3):
- PLOD3: enables, IEA; IBA
- PLOD2: enables, IEA; IBA
- PLOD1: enables, IEA; IBA

GO term: procollagen-lysine 5-dioxygenase activity
Catalysis of the reaction: L-lysyl-[collagen] + 2-oxoglutarate + O2 = (5R)-5-hydroxy-L-lysyl-[collagen] + succinate + CO2.
Identifier: GO:0008475
Parent terms: is a 2-oxoglutarate-dependent dioxygenase activity; is a catalytic activity, acting on a protein
